positive regulation of low-density lipoprotein particle receptor catabolic process
Mus musculus, Gene Ontology annotations

Any process that activates or increases the frequency, rate or extent of the chemical reactions and pathways resulting in the breakdown of low-density lipoprotein particle receptors.

Identifier: GO:0032805
Synonyms: positive regulation of low-density lipoprotein receptor breakdown; positive regulation of low-density lipoprotein receptor catabolic process; positive regulation of low-density lipoprotein receptor catabolism; positive regulation of low-density lipoprotein receptor degradation; up regulation of low-density lipoprotein receptor catabolic process; up-regulation of low-density lipoprotein receptor catabolic process
Parent terms: is a regulation of low-density lipoprotein particle receptor catabolic process; is a positive regulation of protein catabolic process; is a positive regulation of receptor catabolic process
Regulates: positively regulates low-density lipoprotein particle receptor catabolic process
Aspect: biological process
Evidence codes: IDA direct assay; IEA electronic annotation; ISO sequence orthology

Genes annotated directly (3):
- Abca2 (ATP-binding cassette, sub-family A member 2): acts upstream of, IDA (occurs in neuron) PMID:21810484; ISO
- Apoe (apolipoprotein E): involved in, IEA; ISO
- Pcsk9 (proprotein convertase subtilisin/kexin type 9): involved in, IEA; ISO
